GO term: deaminated glutathione amidase activity
Species: Mus musculus
Database: Gene Ontology annotations
Description: Catalysis of the reaction: N-(4-oxoglutarate)-L-cysteinylglycine + H2O = 2-oxoglutarate + L-cysteinylglycine.
Identifier: GO:0110050
Parent terms: is a hydrolase activity, acting on carbon-nitrogen (but not peptide) bonds, in linear amides
Aspect: molecular function
Evidence codes: IDA direct assay; IEA electronic annotation; ISO sequence orthology

Genes annotated directly (1):
- Nit1 (nitrilase 1): enables, IDA PMID:28373563; IEA; ISO
